GO term: nucleate erythrocyte differentiation
Species: Danio rerio
Database: Gene Ontology annotations
Description: The process in which a myeloid precursor cell acquires specializes features of an erythrocyte with a nucleus, as found in non-mammalian vertebrates such as birds.
Identifier: GO:0043363
Synonyms: nucleate RBC differentiation; nucleate red blood cell differentiation
Parent terms: is a erythrocyte differentiation
Child terms with annotated genes: nucleate erythrocyte development (11)
Aspect: biological process
Evidence codes: IGI genetic interaction; IMP mutant phenotype

Genes annotated directly (2):
- rasa3 (RAS p21 protein activator 3): acts upstream of or within, IMP PMID:22773809
- ago2 (argonaute RISC catalytic component 2): acts upstream of or within, IGI with ZFIN:ZDB-GENE-090929-37 PMID:20448148; IMP PMID:20448148

Further genes annotated to more specific terms (11):
alas2, ddx41, egln1a, egln1b, epoa, hscb, kmt2a, si:ch1073-75o15.3, slc40a1, smim1, tal1
